Organism: Rattus norvegicus
Source: miEAA, miRWalk GO mature

microRNAs (1):
rno-miR-181a-5p

microRNA set: GO0050806 positive regulation of synaptic transmission
